MP_ABNORMAL_CUTANEOUS_COLLAGEN_FIBRIL_MORPHOLOGY
Mus musculus, MSigDB 2026.2.Mm, Mammalian Phenotype Ontology

any structural anomaly of the connective tissue bundles in the extracellular matrix of skin tissue that are composed of collagen, and play a role in skin strength and elasticity

Exact source: MP:0008438

Members (26):
- Dpt (dermatopontin)
- Fbn1 (fibrillin 1)
- Bgn (biglycan)
- Mia3 (MIA SH3 domain ER export factor 3)
- Atp7a (ATPase, copper transporting, alpha polypeptide)
- Csgalnact1 (chondroitin sulfate N-acetylgalactosaminyltransferase 1)
- Tnxb (tenascin XB)
- Col1a1 (collagen, type I, alpha 1)
- Plod1 (procollagen-lysine, 2-oxoglutarate 5-dioxygenase 1)
- Col5a1 (collagen, type V, alpha 1)
- Adamts2 (ADAM metallopeptidase with thrombospondin type 1 motif 2)
- Dcn (decorin)
- Col3a1 (collagen, type III, alpha 1)
- Ppib (peptidylprolyl isomerase B)
- Aspn (asporin)
- P3h4 (prolyl 3-hydroxylase family member 4 (non-enzymatic))
- P3h3 (prolyl 3-hydroxylase 3)
- Efemp2 (epidermal growth factor-containing fibulin-like extracellular matrix protein 2)
- Scd1 (stearoyl-Coenzyme A desaturase 1)
- Col5a2 (collagen, type V, alpha 2)
- Thbs2 (thrombospondin 2)
- Ogn (osteoglycin)
- Plod3 (procollagen-lysine, 2-oxoglutarate 5-dioxygenase 3)
- Foxn1 (forkhead box N1)
- Lox (lysyl oxidase)
- Dse (dermatan sulfate epimerase)
